# epithelial cell migration (GO:0010631)

Organism: Drosophila melanogaster
Source: FlyEnrichr library GO Biological Process GeneRIF
Set type: genes linked to the term through PubMed papers that mention both

Genes (15):
aPKC, bsk, crb, dpp, Egfr, fra, hop, Idgf1, Idgf2, Idgf4, Idgf6, scaf, sdt, shg, Stat92E
